# MP:0009347 increased trabecular bone thickness

Organism: Mus musculus
Source: Enrichr library MGI Mammalian Phenotype 2017
Set type: genes associated with a phenotype

Genes (30):
- Abhd5 (abhydrolase domain containing 5)
- Ager (advanced glycosylation end product-specific receptor)
- Bglap (bone gamma carboxyglutamate protein)
- Cav1 (caveolin 1, caveolae protein)
- Ccr2 (C-C motif chemokine receptor 2)
- Cd47 (CD47 antigen (Rh-related antigen, integrin-associated signal transducer))
- Cebpb (CCAAT/enhancer binding protein beta)
- Chad (chondroadherin)
- Clcn7 (chloride channel, voltage-sensitive 7)
- Ebf1 (early B cell factor 1)
- Hivep3 (human immunodeficiency virus type I enhancer binding protein 3)
- Htra1 (HtrA serine peptidase 1)
- Il20ra (interleukin 20 receptor, alpha)
- Il6st (interleukin 6 signal transducer)
- Inpp4b (inositol polyphosphate-4-phosphatase, type II)
- Itgb3 (integrin beta 3)
- Lrrk1 (leucine-rich repeat kinase 1)
- Nos1 (nitric oxide synthase 1, neuronal)
- Npy2r (neuropeptide Y receptor Y2)
- Pgr (progesterone receptor)
- Plcg2 (phospholipase C, gamma 2)
- Sbno2 (strawberry notch 2)
- Spp1 (secreted phosphoprotein 1)
- Socs2 (suppressor of cytokine signaling 2)
- Sost (sclerostin)
- Thra (thyroid hormone receptor alpha)
- Tmem64 (transmembrane protein 64)
- Tnfrsf11a (tumor necrosis factor receptor superfamily, member 11a, NFKB activator)
- Tnfsf11 (tumor necrosis factor (ligand) superfamily, member 11)
- Xylt1 (xylosyltransferase 1)
